Organism: Homo sapiens
Source: Enrichr library Rummagene signatures
Set type: gene sets mined from supplementary tables of open-access papers
Resource: https://rummagene.com/

Labelled down (120):
ABCC9, ADCY8, ADGRG5, ADM2, AKR1C1, AKR1C2, AKR1C3, AKR1C4, ALDH1A3, ANK1, AOX1, ARHGAP40, ATP8B4, BARX1, BSPRY, CCDC81, CCM2L, CD40, CDH1, CHRNA4, CLDN11, CLIC6, CXCL5, CXCL6, CYP1B1,
DIO2, DMBX1, ENC1, EPHB1, ERBB3, ETV4, ETV5, EYA1, FGF18, FGF8, FHDC1, FOXC2, FOXF1, FOXI2, FOXL1, FRMPD2, FRMPD2B, FZD5, GABBR2, GJA5, GPR137B, GRIP2, GRM4, GSC, GUCY1A2,
HEYL, HHEX, HHIP, HSPA12A, ICAM1, IL17RD, INPP5D, KCNAB1, KCND2, KCNV1, KLKB1, LAMC2, LHX6, LIPG, LOX, MACC1, MAP3K5, MASP1, MLXIPL, MNX1, MOXD1, NIBAN1, NKD2, NMNAT2, NOG,
NR0B1, NRARP, NRXN3, NXPH3, OLFM1, OTOGL, PAPPA, PAQR5, PDE4C, PKD1L1, PLPPR1, PODN, PRDM1, PTCHD4, RAPGEF5, RIMKLA, RIPPLY3, RTN4RL1, SAMD3, SBK2, SHH, SHISA6, SIX3, SLC7A14, SLCO4A1,
SOWAHB, SOX2, SOX21, SOX9, SPATA16, SPOCK3, SPP1, STUM, SULF1, SYNPO, TBXT, TEX15, TFF3, TSPEAR, TTC6, TTLL6, TUNAR, VAT1L, WSCD1, ZIC3

Gene set: PMC8186900-elife-67481-supp1.xlsx-down Regulated Genes-Name
Study: PMC8186900
